microRNA set: Arginine and proline metabolism
Species: Homo sapiens
Database: miEAA, miRPathDB KEGG mature

microRNAs (7):
hsa-miR-4460, hsa-miR-7151-5p, hsa-miR-626, hsa-miR-885-5p, hsa-miR-6876-3p, hsa-miR-6740-5p, hsa-miR-3677-5p
